GO term: CORVET complex
Species: Sus scrofa
Database: Gene Ontology annotations
Description: A multimeric protein complex that acts as an endosomal tethering complex (CORVET = class C core vacuole/endosome tethering) by cooperating with Rab GTPases to capture endosomal vesicles and trap them prior to the action of SNAREs; the complex is involved in endo-lysosomal biogenesis and required for transport between endosome and vacuole. The Saccharomyces cerevisiae complex contains Vps8p, Vps3p, Pep5p, Vps16p, Pep3p, and Vps33p.
Identifier: GO:0033263
Parent terms: is a vesicle tethering complex; part of endosome
Aspect: cellular component
Evidence codes: IBA biological aspect of ancestor; IEA electronic annotation

Genes annotated directly (5):
- TGFBRAP1 (transforming growth factor beta receptor associated protein 1): part of, IBA
- VPS11 (VPS11 core subunit of CORVET and HOPS complexes): part of, IEA
- VPS16 (VPS16 core subunit of CORVET and HOPS complexes): part of, IEA
- VPS18 (VPS18 core subunit of CORVET and HOPS complexes): part of, IEA
- VPS8 (VPS8 subunit of CORVET complex): part of, IBA
